Relations of Homo sapiens SSB in MSigDB transcription factor motif sets, through Pathway Commons

SSB has its expression controlled by FOXN1; SP1.